Organism: Arabidopsis thaliana
Source: Gene Ontology annotations
Aspect: biological process
Evidence codes: IEA electronic annotation; IMP mutant phenotype

Genes annotated directly (4):
- RR10 (response regulator 10): involved in, IMP PMID:23482873; IEA
- RR12 (response regulator 12): involved in, IMP PMID:23482873; IEA
- RR1 (response regulator 1): involved in, IMP PMID:23482873
- ARP5 (actin-related protein 5): involved in, IMP PMID:23482873

Further genes annotated to more specific terms (9):
- AT4G02450 (HSP20-like chaperones superfamily protein)
- UGT85A1 (UDP-Glycosyltransferase superfamily protein)
- AT1G80440 (Galactose oxidase/kelch repeat superfamily protein)
- AT3G59940 (Galactose oxidase/kelch repeat superfamily protein)
- AT1G15670 (Galactose oxidase/kelch repeat superfamily protein)
- PUP14 (purine permease 14)
- HPY2 (RING/U-box superfamily protein)
- AT2G44130 (Galactose oxidase/kelch repeat superfamily protein)
- AT3G03773 (HSP20-like chaperones superfamily protein)

GO term: regulation of cytokinin-activated signaling pathway
Any process that modulates the frequency, rate or extent of cytokinin signaling.
Identifier: GO:0080036
Synonyms: regulation of cytokinin mediated signalling
Parent terms: is a regulation of signal transduction
Regulates: regulates cytokinin-activated signaling pathway
Child terms with annotated genes: negative regulation of cytokinin-activated signaling pathway (8); positive regulation of cytokinin-activated signaling pathway (1)
